adherens junction disassembly
Homo sapiens, Gene Ontology annotations

The disaggregation of an adherens junction into its constituent components. An adherens junction is a cell-cell junction composed of the epithelial cadherin-catenin complex at which the cytoplasmic face of the plasma membrane is attached to actin filaments.

Identifier: GO:0120179
Parent terms: is a adherens junction organization; is a cell-cell junction disassembly
Aspect: biological process
Evidence codes: IEA electronic annotation

Genes annotated directly (1):
- FER (FER tyrosine kinase): involved in, IEA
